Autosomal dominant spastic paraplegia type 6 ORPHA:100988
Homo sapiens, Enrichr library Orphanet Augmented 2021

Set type: genes associated with a disease
Resource: http://www.orphadata.org/

Genes (101):
- NUDT21 (nudix hydrolase 21)
- DCUN1D4 (defective in cullin neddylation 1 domain containing 4)
- DCTN5 (dynactin subunit 5)
- LRP8 (LDL receptor related protein 8)
- YWHAQ (tyrosine 3-monooxygenase/tryptophan 5-monooxygenase activation protein theta)
- SSX2IP (SSX family member 2 interacting protein)
- BSN (bassoon presynaptic cytomatrix protein)
- EML5 (EMAP like 5)
- LARP4 (La ribonucleoprotein 4)
- AASDHPPT (aminoadipate-semialdehyde dehydrogenase-phosphopantetheinyl transferase)
- MGAT5B (alpha-1,6-mannosylglycoprotein 6-beta-N-acetylglucosaminyltransferase B)
- HACD3 (3-hydroxyacyl-CoA dehydratase 3)
- GAD1 (glutamate decarboxylase 1)
- WASF1 (WASP family member 1)
- ASPHD1 (aspartate beta-hydroxylase domain containing 1)
- PALS1 (protein associated with LIN7 1, MAGUK p55 family member)
- PREPL (prolyl endopeptidase like)
- LANCL1 (LanC like glutathione S-transferase 1)
- PANK3 (pantothenate kinase 3)
- PTPN11 (protein tyrosine phosphatase non-receptor type 11)
- ZFR (zinc finger RNA binding protein)
- CAND1 (cullin associated and neddylation dissociated 1)
- CSPG5 (chondroitin sulfate proteoglycan 5)
- FAM199X (family with sequence similarity 199, X-linked)
- APLP1 (amyloid beta precursor like protein 1)
- TNPO1 (transportin 1)
- DCLRE1A (DNA cross-link repair 1A)
- BPNT2 (3'(2'), 5'-bisphosphate nucleotidase 2)
- CLTC (clathrin heavy chain)
- AARS1 (alanyl-tRNA synthetase 1)
- FBXO45 (F-box protein 45)
- PPM1E (protein phosphatase, Mg2+/Mn2+ dependent 1E)
- RAP2A (RAP2A, member of RAS oncogene family)
- FRMD5 (FERM domain containing 5)
- KCNIP4 (potassium voltage-gated channel interacting protein 4)
- USP31 (ubiquitin specific peptidase 31)
- PNMA1 (PNMA family member 1)
- ARPP19 (cAMP regulated phosphoprotein 19)
- DNAJC6 (DnaJ heat shock protein family (Hsp40) member C6)
- FSD1L (fibronectin type III and SPRY domain containing 1 like)
- ZNF664 (zinc finger protein 664)
- HS2ST1 (heparan sulfate 2-O-sulfotransferase 1)
- TOMM70 (translocase of outer mitochondrial membrane 70)
- SMIM45 (small integral membrane protein 45)
- ABI2 (abl interactor 2)
- CYP51A1 (cytochrome P450 family 51 subfamily A member 1)
- DPY19L1 (dpy-19 like C-mannosyltransferase 1)
- ATP2C1 (ATPase secretory pathway Ca2+ transporting 1)
- SEPTIN3 (septin 3)
- STARD4 (StAR related lipid transfer domain containing 4)
- NIPA1 (NIPA magnesium transporter 1)
- B4GALNT1 (beta-1,4-N-acetyl-galactosaminyltransferase 1)
- KLHL42 (kelch like family member 42)
- PALS2 (protein associated with LIN7 2, MAGUK p55 family member)
- FBXW11 (F-box and WD repeat domain containing 11)
- MACIR (macrophage immunometabolism regulator)
- TMEM151A (transmembrane protein 151A)
- AP2B1 (adaptor related protein complex 2 subunit beta 1)
- LMBR1 (limb development membrane protein 1)
- POGK (pogo transposable element derived with KRAB domain)
- CDK5R2 (cyclin dependent kinase 5 regulatory subunit 2)
- DNM1L (dynamin 1L)
- SPIN1 (spindlin 1)
- ENO2 (enolase 2)
- G3BP2 (G3BP stress granule assembly factor 2)
- SH2D5 (SH2 domain containing 5)
- FAM169A (family with sequence similarity 169 member A)
- IPO7 (importin 7)
- SCD (stearoyl-CoA desaturase)
- B4GALT6 (beta-1,4-galactosyltransferase 6)
- BICD1 (BICD cargo adaptor 1)
- CAMK2N2 (calcium/calmodulin dependent protein kinase II inhibitor 2)
- EXOC5 (exocyst complex component 5)
- MATR3 (matrin 3)
- VEZT (vezatin, adherens junctions transmembrane protein)
- VGF (VGF nerve growth factor inducible)
- AGPAT5 (1-acylglycerol-3-phosphate O-acyltransferase 5)
- KIF3A (kinesin family member 3A)
- ARL6IP1 (ARL6 interacting reticulophagy regulator 1)
- PLEKHA8 (pleckstrin homology domain containing A8)
- SFXN1 (sideroflexin 1)
- PHLPP2 (PH domain and leucine rich repeat protein phosphatase 2)
- SELENOI (selenoprotein I)
- SLC7A1 (solute carrier family 7 member 1)
- UBQLN1 (ubiquilin 1)
- GPRIN1 (G protein regulated inducer of neurite outgrowth 1)
- TRIM37 (tripartite motif containing 37)
- YWHAG (tyrosine 3-monooxygenase/tryptophan 5-monooxygenase activation protein gamma)
- ANKIB1 (ankyrin repeat and IBR domain containing 1)
- AKAP11 (A-kinase anchoring protein 11)
- FAM168B (family with sequence similarity 168 member B)
- CKAP5 (cytoskeleton associated protein 5)
- SMIM13 (small integral membrane protein 13)
- VWA5B2 (von Willebrand factor A domain containing 5B2)
- GDAP1 (ganglioside induced differentiation associated protein 1)
- TMEM245 (transmembrane protein 245)
- SYNGR3 (synaptogyrin 3)
- OPA1 (OPA1 mitochondrial dynamin like GTPase)
- HOMER1 (homer scaffold protein 1)
- HSPA13 (heat shock protein family A (Hsp70) member 13)
- MANEAL (mannosidase endo-alpha like)
